Disease: WHIM syndrome 1
Species: Homo sapiens
Database: Alliance of Genome Resources disease annotations
Description: An immunodeficiency disease that is characterized by neutropenia, hypogammaglobulinemia, and extensive human papillomavirus infection and that has material basis in heterozygous mutation in the CXCR4 gene on chromosome 2q22.
Identifier: DOID:0060591
Synonyms: CXCR4-RELATED CONDITION; warts, hypogammaglobulinemia, infections, and myelokathexis syndrome 1; WHIMS1
Parent terms: is a autosomal dominant disease; is a skin papilloma; is a WHIM Syndrome
Evidence codes: IAGP association of genotype and phenotype; IEA electronic annotation

Associated genes (1):
- CXCR4 (C-X-C motif chemokine receptor 4): implicated, IAGP PMID:12692554; IAGP | implicated via orthology, IEA based on Cxcr4 (Mmu)
